Factor: E4F1 (E4F transcription factor 1) (part 2 of 3)
Species: Homo sapiens
Database: GTRD 20.06
Method: at least one ChIP-seq meta-cluster of the factor in the promoter, -1000 to +100 bp from the transcription start site

Bound genes, continued:
ENSG00000261886, ENSG00000262001, ENSG00000262099, ENSG00000262304, ENSG00000262587, ENSG00000262633, ENSG00000262879, ENSG00000263020, ENSG00000263212, ENSG00000263809, ENSG00000263884, ENSG00000264057, ENSG00000264187, ENSG00000264538, ENSG00000264772, ENSG00000264845, ENSG00000264920, ENSG00000265257, ENSG00000265342, ENSG00000265897, ENSG00000266904, ENSG00000266929, ENSG00000266969, ENSG00000267001, ENSG00000267002,
ENSG00000267022, ENSG00000267059, ENSG00000267140, ENSG00000267144, ENSG00000267179, ENSG00000267188, ENSG00000267191, ENSG00000267228, ENSG00000267261, ENSG00000267265, ENSG00000267268, ENSG00000267321, ENSG00000267334, ENSG00000267335, ENSG00000267340, ENSG00000267360, ENSG00000267385, ENSG00000267475, ENSG00000267477, ENSG00000267518, ENSG00000267852, ENSG00000267952, ENSG00000267986, ENSG00000268107, ENSG00000268133,
ENSG00000268163, ENSG00000268173, ENSG00000268266, ENSG00000268400, ENSG00000268750, ENSG00000268784, ENSG00000268790, ENSG00000268858, ENSG00000268889, ENSG00000269026, ENSG00000269038, ENSG00000269054, ENSG00000269110, ENSG00000269145, ENSG00000269388, ENSG00000269476, ENSG00000269533, ENSG00000269580, ENSG00000269590, ENSG00000269646, ENSG00000269749, ENSG00000269859, ENSG00000269921, ENSG00000270024, ENSG00000270136,
ENSG00000270316, ENSG00000270607, ENSG00000270673, ENSG00000271278, ENSG00000271414, ENSG00000271538, ENSG00000271609, ENSG00000271616, ENSG00000271741, ENSG00000271784, ENSG00000271855, ENSG00000272086, ENSG00000272104, ENSG00000272146, ENSG00000272172, ENSG00000272195, ENSG00000272250, ENSG00000272277, ENSG00000272438, ENSG00000272459, ENSG00000272525, ENSG00000272556, ENSG00000272617, ENSG00000272645, ENSG00000272647,
ENSG00000272662, ENSG00000272663, ENSG00000272677, ENSG00000272692, ENSG00000272721, ENSG00000272752, ENSG00000272869, ENSG00000272888, ENSG00000272916, ENSG00000272994, ENSG00000273015, ENSG00000273062, ENSG00000273106, ENSG00000273154, ENSG00000273155, ENSG00000273249, ENSG00000273269, ENSG00000273299, ENSG00000273340, ENSG00000273345, ENSG00000273432, ENSG00000273537, ENSG00000273571, ENSG00000273596, ENSG00000273654,
ENSG00000273674, ENSG00000274114, ENSG00000274259, ENSG00000274322, ENSG00000274430, ENSG00000274605, ENSG00000274647, ENSG00000275198, ENSG00000275294, ENSG00000275406, ENSG00000275645, ENSG00000275674, ENSG00000276685, ENSG00000276784, ENSG00000276805, ENSG00000276991, ENSG00000277072, ENSG00000277108, ENSG00000277112, ENSG00000277444, ENSG00000277511, ENSG00000277602, ENSG00000278013, ENSG00000278862, ENSG00000278952,
ENSG00000278962, ENSG00000278991, ENSG00000279066, ENSG00000279126, ENSG00000279140, ENSG00000279227, ENSG00000279259, ENSG00000279306, ENSG00000279368, ENSG00000279430, ENSG00000279446, ENSG00000279601, ENSG00000279613, ENSG00000279691, ENSG00000279742, ENSG00000279746, ENSG00000279884, ENSG00000279901, ENSG00000279988, ENSG00000280161, ENSG00000280194, ENSG00000280233, ENSG00000280266, ENSG00000280277, ENSG00000280331,
ENSG00000280340, ENSG00000280367, ENSG00000280403, ENSG00000280426, ENSG00000280440, ENSG00000280671, ENSG00000280734, ENSG00000281010, ENSG00000281311, ENSG00000281566, ENSG00000281941, ENSG00000282508, ENSG00000282682, ENSG00000282742, ENSG00000282840, ENSG00000282870, ENSG00000282995, ENSG00000282996, ENSG00000283023, ENSG00000283108, ENSG00000283189, ENSG00000283208, ENSG00000283352, ENSG00000283549, ENSG00000283563,
ENSG00000283577, ENSG00000283580, ENSG00000283590, ENSG00000283635, ENTPD1-AS1, ENTPD3-AS1, ENTR1, ENTREP3, ENY2, EOLA1, EOLA1-DT, EOLA2, EP300, EPB41, EPB41L5, EPC1, EPC2, EPIC1, EPM2A-DT, EPM2AIP1, EPN1, EPOP, EPRS1, EPS8L1, EPS8L2,
ERAL1, ERBB2, ERBIN, ERC1, ERCC3, ERCC5, ERCC6L2, ERCC6L2-AS1, ERF, ERGIC1, ERGIC3, ERH, ERI1, ERI2, ERICH1, ERICH6, ERICH6-AS1, ERLIN2, ERMAP, ERMARD, ERP44, ERV3-1, ERVE-5, ERVFRD-1, ERVK3-1,
ESCO1, ESPL1, ESR2, ESRRA, ESS2, ESYT1, ESYT2, ETAA1, ETF1, ETFBKMT, ETFDH, ETFRF1, ETFRF1P1, ETHE1, ETNK1, ETNK1-DT, ETS2, ETV2, ETV3, ETV6, EVA1B, EVI2B, EVI5, EVI5L, EWSR1,
EXD1, EXD2, EXO1, EXOC1, EXOC2, EXOC3, EXOC3L1, EXOC4, EXOC5, EXOC7, EXOC8, EXOG, EXOSC1, EXOSC2, EXOSC3, EXOSC4, EXOSC5, EXOSC6, EXOSC8, EXOSC9, EXTL2, EXTL3, EYA3, EZH2, EZR,
F11-AS1, F11R, F2RL3, FAAP100, FAAP20, FAAP24, FABP5P5, FADD, FADS1, FADS2, FAF1, FAF2, FAHD1, FAM110A, FAM111A, FAM114A2, FAM117A, FAM120AOS, FAM120B, FAM124B, FAM133B, FAM13A, FAM156A, FAM161B, FAM167A,
FAM168A, FAM174A, FAM174A-DT, FAM174C, FAM184A, FAM187A, FAM193A, FAM193B, FAM204A, FAM20B, FAM219A, FAM21EP, FAM220A, FAM222A, FAM222B, FAM227A, FAM227B, FAM228B, FAM229B, FAM234A, FAM24B, FAM32A, FAM50B, FAM76B, FAM8A1,
FAM90A1, FAN1, FANCB, FANCD2, FANCE, FANCI, FAR1, FAR2, FARS2, FARSA, FARSB, FASN, FASTK, FASTKD1, FASTKD3, FASTKD4, FASTKD5, FAXDC2, FBF1, FBH1, FBXL12, FBXL13, FBXL14, FBXL18, FBXL19,
FBXL5, FBXL6, FBXL8, FBXL9P, FBXO22, FBXO24, FBXO25, FBXO30, FBXO31, FBXO32, FBXO33, FBXO34, FBXO34-AS1, FBXO36, FBXO38, FBXO4, FBXO45, FBXO46, FBXO48, FBXO5, FBXO7, FBXO8, FBXO9, FBXW2, FBXW7,
FBXW8, FBXW9, FCF1, FCHO1, FCRLB, FCSK, FDFT1, FDPS, FDX1, FDXR, FEN1, FER, FERMT3, FERRY3, FGD2, FGD5-AS1, FGD6, FGF14-AS2, FGF14-IT1, FGF18, FHIP1A, FHIP1A-DT, FHIP1B, FHL3, FIBP,
FICD, FIG4, FIRRE, FIRRM, FIS1, FIZ1, FKBP14, FKBP15, FKBP1A, FKBP3, FKBP8, FKBPL, FKTN, FKTN-AS1, FLAD1, FLCN, FLII, FLJ33534, FLJ38576, FLNA, FLVCR1, FLVCR1-DT, FLYWCH1, FLYWCH2, FMC1,
FMO4, FMO5, FNBP4, FNDC11, FNDC3A, FNDC3B, FNTA, FNTB, FO704657.1, FOS, FOSB, FOSL1, FOXA1, FOXA3, FOXK2, FOXL1, FOXN2, FOXP4, FOXP4-AS1, FOXRED1, FPGS, FPR1, FRAT1, FRG1, FRG1-DT,
FRG1CP, FRG1HP, FRMD6, FRRS1, FRS2, FRYL, FSAF1, FSD1, FSIP1, FTO, FTSJ3, FTX, FUBP1, FUCA2, FUNDC1, FUS, FUT1, FUT8, FUZ, FXR2, FYRD1, FYTTD1, FZD1, FZD9, FZR1,
G2E3, G2E3-AS1, G3BP1, G3BP2, G6PC3, G6PD, GABARAP, GABPA, GABPB2, GADD45A, GADD45B, GALC, GALE, GALK2, GALM, GALNT11, GALNT7, GALT, GAN, GANC, GAPVD1, GAR1, GAR1-DT, GAREM2, GARS1,
GAS2L1, GAS5, GATAD1, GATAD2A, GATAD2B, GATB, GATD1, GBA1, GBF1, GCC1, GCC2, GCDH, GCFC2, GCLC, GCN1, GCSH, GDAP1, GDAP2, GDF11, GDF15, GDF5, GDF9, GDI2, GEMIN4, GEMIN5,
GEMIN6, GEN1, GET3, GFER, GFI1, GFI1B, GFM1, GFM2, GFY, GGA1, GGCX, GGNBP2, GGPS1, GGT7, GHDC, GHITM, GID4, GID8, GIGYF2, GIHCG, GIN1, GINS3, GIPC1, GIPC2, GIT2,
GLA, GLB1, GLB1L2, GLCCI1, GLI4, GLO1, GLOD4, GLOD5, GLRX3, GLRX5, GLT8D1, GLUD1, GLUD1P2, GLUD1P3, GLYCTK, GMCL1, GMEB1, GMFB, GMPPA, GMPR, GMPR2, GNA12, GNA15-DT, GNAI2, GNAI3,
GNAL, GNB1, GNB2, GNB5, GNE, GNL1, GNL2, GNL3, GNL3L, GNLY, GNPAT, GNPTG, GNRHR2, GOLGA1, GOLGA2, GOLGA3, GOLGA5, GOLGA7, GOLGB1, GOLIM4, GOLM2, GOLPH3, GOLT1B, GON4L, GON7,
GORAB, GORAB-AS1, GORASP2, GOSR1, GOSR2, GOT1, GOT1-DT, GP6, GPAA1, GPANK1, GPATCH11, GPATCH2, GPATCH4, GPATCH8, GPBP1L1, GPHRB, GPKOW, GPN1, GPN2, GPR107, GPR108, GPR137, GPR146, GPR155, GPR158,
GPR199P, GPR3, GPR35, GPR63, GPS2, GPSM2, GPSM3, GRAP2, GRASLND, GRB2, GRIK1-AS3, GRIK5, GRIPAP1, GRK4, GRM1, GRM7, GRN, GRPEL1, GRPEL2, GRSF1, GRWD1, GSDMD, GSE1, GSK3A, GSKIP,
GSPT1, GSTCD, GSTK1, GSTO1, GSTO2, GTF2A1, GTF2A1-AS1, GTF2A2, GTF2B, GTF2E1, GTF2F1, GTF2H1, GTF2H2C, GTF2H3, GTF2H4, GTF2IP12, GTF2IRD1P1, GTF3A, GTF3C1, GTF3C2, GTF3C2-AS2, GTF3C3, GTF3C4, GTF3C5, GTPBP3,
GTPBP4, GTPBP6, GTSE1, GTSE1-DT, GTSF1, GUCD1, GUF1, GUK1, GUSB, GUSBP11, GYPB, GYS1, GZF1, H2AC1, H2AC15, H2AC17, H2AC25, H2AJ, H2AX, H2AZ2, H2AZ2-DT, H2BC1, H2BC15, H2BC17, H2BC26,
H3C12, H3C5P, H3C6, H4C1, H4C11, H4C12, H4C2, H4C3, H6PD, HABP4, HACL1, HADHA, HADHB, HAGH, HAPLN4, HAPSTR1, HARBI1, HARS1, HARS2, HASPIN, HAT1, HAUS1, HAUS2, HAUS6, HAUS8,
HAVCR2, HAX1, HBE1, HBG2, HCCS, HCCS-DT, HCFC1R1, HCG20, HCLS1, HCP5, HDAC1, HDAC10, HDAC11, HDAC11-AS1, HDAC2, HDAC4, HDAC5, HDAC8, HDDC2, HDGF, HDGFL2, HEATR1, HEATR5A, HEATR5A-DT, HEATR5B,
HEBP2, HECTD1, HECTD3, HECW1, HELB, HELQ, HEMK1, HEPH, HERC2P2, HERC3, HES4, HEXA, HEXA-AS1, HEXIM1, HEXIM2, HGD, HGH1, HGS, HIBCH, HIF1A, HIF1AN, HIGD2A, HIGD2B, HIKESHI, HINFP,
HINT3, HIPK1, HIPK1-AS1, HIRA, HIRIP3, HIST1H3B, HJURP, HK2, HLA-E, HLA-F, HLA-F-AS1, HM13, HMBOX1, HMBS, HMG20B, HMGB1, HMGCR, HMGCS1, HMGCS2, HMGN1P32, HMGN2, HMGN4, HMGN5, HMGXB3, HMMR,
HMOX2, HNRNPA0, HNRNPA2B1, HNRNPA3, HNRNPC, HNRNPD, HNRNPF, HNRNPH2, HNRNPK, HNRNPL, HNRNPLL, HNRNPR, HOMER1, HOOK2, HOXC-AS1, HOXC9, HP1BP3, HPCAL1, HPF1, HPN, HPS1, HPS3, HPS5, HPX, HROB,
HS2ST1, HSBP1, HSCB, HSD11B1L, HSD17B11, HSD17B12, HSD17B7, HSF1, HSF2BP, HSP90AB1, HSP90B1, HSPA14, HSPA1A, HSPA1L, HSPA4, HSPA5, HSPA5-DT, HSPA8, HSPA9, HSPB6, HSPBAP1, HSPBP1, HSPD1, HSPE1, HSPE1-MOB4,
HSPG2, HSPH1, HTATIP2, HTATSF1, HTD2, HTRA2, HUS1, HYAL2, HYAL3, HYCC2, HYI, HYI-AS1, HYOU1, HYPK, IARS1, IBA57-DT, IBTK, ICAM1, ICAM2, ICE2, ICMT, ICMT-DT, ID2, ID2-AS1, ID3,
IDE, IDH1, IDH3A, IDH3B, IDI1, IDNK, IER2, IER3IP1, IFI16, IFI27L1, IFI35, IFITM2, IFNAR1, IFRD1, IFRD2, IFT122, IFT140, IFT172, IFT20, IFT22, IFT27, IFT38, IFT43, IFT46, IFT52,
IFT56, IFT57, IFT70A, IFT70B, IFT74, IFT74-AS1, IGF1R, IGSF1, IK, IKBKB, IKBKB-DT, IKBKE, IKBKG, IL10RB, IL16, IL17RA, IL23R, IL2RB, IL34, IL5, IL5RA, IL9R, ILF3, ILF3-DT, ILK,
ILRUN, ILRUN-AS1, IMP4, IMPA2, IMPDH2, INAFM1, INAVA, INCA1, INCENP, ING1, ING2, ING2-DT, ING4, ING5, INIP, INO80, INO80B, INO80B-WBP1, INO80C, INO80E, INPP5B, INPP5D, INSIG1, INSIG1-DT, INSIG2,
INTS1, INTS10, INTS11, INTS12, INTS3, INTS4, INTS6, INTS6-AS1, INTS9, INVS, IP6K2, IPO11, IPO13, IPO4, IPO5, IPO8, IPPK, IQANK1, IQCC, IQCE, IQCH, IQCK, IQGAP1, IQGAP3, IQUB,
IRF2, IRF2-DT, IRF2BP1, IRF2BP2, IRF3, IRF7, IRS2, ISCA2, ISG15, ISG20, ISG20L2, ISLR2, ISY1, ISY1-RAB43, ISYNA1, ITCH, ITFG1, ITFG2, ITGA2B, ITGA3, ITGA7, ITGAE, ITGAM, ITGAV, ITGB1,
ITGB1-DT, ITGB3BP, ITGB7, ITK, ITPA, ITPK1, ITPK1-AS1, ITPR1, ITPRIP, ITSN1, IWS1, JDP2, JKAMP, JMJD4, JMJD8, JOSD2, JPH2, JPX, JRKL, JUNB, JUND, JUP, KANSL1, KANSL3, KAT2A,
KAT2B, KAT5, KAT6B, KAT7, KATNA1, KATNB1, KATNIP, KBTBD13, KBTBD3, KBTBD4, KBTBD6, KBTBD6-DT, KBTBD7, KBTBD8, KCNAB1, KCNH2, KCNH4, KCNH5, KCNIP2-AS1, KCNJ11, KCNK9, KCNQ1OT1, KCNS3, KCTD10, KCTD11,
KCTD13, KCTD2, KCTD21-AS1, KCTD5, KCTD9, KDM2A, KDM2B, KDM4A, KDM4C, KDM4D, KDM5A, KDM5C, KDM6A, KDM6B, KDSR, KEAP1, KGD4, KHDC4, KHDRBS1, KHSRP, KIAA0319L, KIAA0513, KIAA0586, KIAA0753, KIAA1586,
KIAA1958, KIAA2013, KICS2, KIF13B, KIF14, KIF16B, KIF18A, KIF18B, KIF1C, KIF20B, KIF23, KIF23-AS1, KIF27, KIF2A, KIF3A, KIF3B, KIF3C, KIF9, KIFBP, KIFC1, KIN, KLC4, KLF13, KLF16, KLF6,
KLHDC10, KLHDC3, KLHDC4, KLHDC9, KLHL12, KLHL17, KLHL18, KLHL20, KLHL21, KLHL26, KLHL28, KLHL6, KLHL9, KLK10, KLK8, KLRG1, KMT2A, KMT2B, KMT2E, KMT5A, KMT5C, KNOP1, KNSTRN, KNTC1, KPNA3,
KPNA4, KPNB1, KPNB1-DT, KRABD3, KRABD4, KRABD5, KRIT1, KRR1, KRT13, KRT18, KRT8, KRTCAP3, KRTDAP, KTI12, KTN1, KTN1-AS1, KXD1, KYAT1, KYAT3, L3HYPDH, L3MBTL1, L3MBTL2, LACTB, LAMA2, LAMP1,
LAMP2, LAMTOR2, LAMTOR4, LAMTOR5, LAMTOR5-AS1, LANCL2, LAP3, LAPTM4B, LARP4, LARP4B, LARS1, LAS1L, LCDR, LCMT1, LCMT1-AS1, LCMT2, LCN8, LCNL1, LCOR, LCP1, LDAH, LDB1, LDHA, LDLR, LEKR1,
LEMD2, LEMD3, LENG1, LENG8, LENG8-AS1, LEO1, LEPR, LEPROT, LEPROTL1, LETM1, LETM2, LETMD1, LGALS1, LHPP, LIG1, LIMD1, LIMS1, LIN37, LIN54, LIN7C, LINC00339, LINC00355, LINC00426, LINC00501, LINC00540,
LINC00652, LINC00662, LINC00667, LINC00680, LINC00853, LINC00869, LINC00886, LINC00896, LINC00898, LINC00910, LINC00933, LINC00957, LINC00958, LINC00996, LINC01056, LINC01098, LINC01128, LINC01132, LINC01144, LINC01169, LINC01194, LINC01205, LINC01215, LINC01254, LINC01270,
LINC01275, LINC01278, LINC01287, LINC01300, LINC01353, LINC01366, LINC01409, LINC01426, LINC01431, LINC01433, LINC01448, LINC01465, LINC01524, LINC01547, LINC01554, LINC01572, LINC01602, LINC01605, LINC01606, LINC01635, LINC01644, LINC01647, LINC01686, LINC01756, LINC01778,
LINC01929, LINC01946, LINC01970, LINC02014, LINC02040, LINC02166, LINC02169, LINC02204, LINC02210, LINC02210-CRHR1, LINC02226, LINC02281, LINC02307, LINC02356, LINC02367, LINC02372, LINC02432, LINC02453, LINC02482, LINC02506, LINC02577, LINC02593, LINC02615, LINC02739, LINC02762,
LINC02864, LINC02872, LINC02882, LINC02987, LINC03009, LINC03011, LINC03040, LINC03100, LINC03235, LINGO1-AS2, LINS1, LIPC, LIPG, LIPT1, LITATS1, LIX1L-AS1, LL0XNC01-250H12.3, LLPH, LLPH-DT, LMAN1L, LMAN2, LMAN2L, LMBRD2, LMF1, LMF2,
LMNA, LMNB2, LMNTD2, LNCMB1, LNP1, LNX1, LOC100130357, LOC100133225, LOC100419318, LOC100422418, LOC100506235, LOC100507250, LOC100652758, LOC100996437, LOC100996660, LOC101927253, LOC101927572, LOC101927608, LOC101927702, LOC101928087, LOC101928525, LOC101929408, LOC101929609, LOC102724159, LOC105274304,
LOC105369167, LOC105370061, LOC105371083, LOC105371773, LOC105372295, LOC105372430, LOC105372480, LOC105373496, LOC105374655, LOC105375523, LOC105376350, LOC105376944, LOC105377134, LOC105379109, LOC107984010, LOC107984643, LOC107984948, LOC122455340, LOC122526780, LOC124900372, LOC124900430, LOC124901355, LOC124901449, LOC124901619, LOC124902280,
LOC124902453, LOC124902629, LOC124902769, LOC124903031, LOC124903037, LOC124903629, LOC124904154, LOC124904631, LOC124904795, LOC124906348, LOC124906712, LOC124906892, LOC127814295, LOC388282, LOC791091, LOH12CR2, LONP1, LONP2, LONRF1, LPCAT4, LPIN3, LPXN, LRATD2, LRBA, LRCH4,
LRFN4, LRG1, LRIF1, LRIG1, LRP10, LRP12, LRP3, LRP4-AS1, LRP6, LRPPRC, LRR1, LRRC23, LRRC28, LRRC41, LRRC46, LRRC49, LRRC51, LRRC57, LRRC59, LRRC70, LRRC74B, LRRC8A, LRRCC1, LRRFIP1, LRRFIP2,
LRSAM1, LSG1, LSM10, LSM2, LSM4, LSM5, LSM7, LSM8, LSR, LTAP1, LTBP3, LTBP4, LTBR, LTK, LTN1, LTO1, LUC7L, LUC7L2, LUC7L3, LUCAT1, LY6G5C, LY6S-AS1, LYAR, LYN, LYPD5,
LYPLA2, LYRM1, LYRM2, LYRM4, LYSMD1, LYSMD4, LZIC, LZTFL1, M6PR, MACO1, MACROD1, MAD1L1, MAD2L1, MAD2L1BP, MAD2L2, MADCAM1, MADD, MAEA, MAF1, MAFK, MAGEA12, MAGEB1, MAGEB2, MAGEH1, MAGIX,
MAGOH, MAGOH-DT, MAGOHB, MAGT1, MAIP1, MAK16, MALSU1, MAML3, MAN2A2, MAN2B2, MANBAL, MANF, MAOA, MAP1A, MAP1B, MAP1LC3B, MAP1S, MAP2K1, MAP2K7, MAP3K11, MAP3K14, MAP3K3, MAP3K5, MAP3K7, MAP3K7CL,
MAP4K1, MAP4K2, MAP7D1, MAPDA, MAPK14, MAPK1IP1L, MAPK6, MAPK6-DT, MAPK7, MAPKAP1, MAPKAPK3, MAPKBP1, MAPRE3, MARCHF10, MARCHF5, MARCHF6, MARCHF6-DT, MARCHF7, MARCHF8, MARF1, MARK2, MARK3, MARK4, MARS1, MARVELD1,
MASTL, MAT2A, MAT2B, MATCAP2, MATR3, MAU2, MAX, MBD1, MBD2, MBD3, MBD4, MBD5, MBD6, MBLAC2, MBTD1, MBTPS2, MCAT, MCEE, MCFD2, MCL1, MCM3, MCM3AP, MCM4, MCM5, MCM6,
MCM7, MCM8, MCM8-AS1, MCOLN1, MCPH1, MCPH1-DT, MCRIP1, MCRS1, MCTP1, MCTS1, MCTS2, MDC1, MDH2, MDM2, MDM4, MEA1, MEAK7, MECOM, MECP2, MECR, MED1, MED10, MED11, MED13, MED14,
MED15, MED16, MED17, MED18, MED19, MED20, MED21, MED22, MED23, MED24, MED25, MED27, MED29, MED30, MED4, MED6, MED7, MED8, MEF2A, MEI1, MEIS1, MEIS2, MEMO1, MEN1, Metazoa_SRP,
METTL13, METTL14, METTL14-DT, METTL15, METTL17, METTL18, METTL25, METTL25B, METTL2A, METTL3, METTL6, METTL8, METTL9, MEX3A, MEX3C, MFAP1, MFAP3, MFF, MFF-DT, MFGE8, MFN1, MFN2, MFNG, MFSD11, MFSD12,
MFSD8, MGAT1, MGAT2, MGAT5, MGMT, MGRN1, MGST2, MIA2, MIA2-AS1, MIA3, MIATNB, MIB2, MICAL3, MICOS10, MICOS10-DT, MICU2, MID1IP1, MIDN, MIEF1, MIEF2, MIEN1, MIER1, MIF, MIGA1, MIIP,
MILR1, MIMS1, MINCR, MINDY3, MINK1, MIPEP, MIR1284, MIR1289-1, MIR1302-3, MIR130AHG, MIR138-2, MIR145, MIR1538, MIR191, MIR223HG, MIR22HG, MIR3124, MIR3180-5, MIR3181, MIR3188, MIR3681HG, MIR3912, MIR3913-1, MIR3928, MIR4422HG,
MIR4441, MIR4449, MIR4453HG, MIR4458HG, MIR4470, MIR4479, MIR4482, MIR4512, MIR4513, MIR4515, MIR4519, MIR4530, MIR4536-1, MIR4638, MIR4650-1, MIR4661, MIR4664, MIR4690, MIR4727, MIR4736, MIR4754, MIR4757, MIR4766, MIR4777, MIR4999,
MIR5091, MIR5188, MIR548AW, MIR638, MIR648, MIR6781, MIR6790, MIR6821, MIR6853, MIR7-3, MIR7-3HG, MIR762HG, MIR9-1HG, MIR942, MIRLET7I, MIS18A, MIS18BP1, MISFA, MITD1, MKI67, MKKS, MKLN1, MKNK1, MKNK2, MKRN1,
MKRN3, MKS1, MLEC, MLH1, MLLT1, MMAB, MMACHC, MMADHC, MMP11, MMP19, MMUT, MNS1, MNT, MOB4, MOCS3, MOGS, MON1B, MON2, MORC2, MORC3, MORF4L1, MORF4L2, MORN1, MORN2, MORN4,
MOSPD2, MOSPD3, MPC1, MPC2, MPDU1, MPDU1-AS1, MPG, MPHOSPH10, MPLKIP, MPP2, MPPE1, MPV17L2, MPZ, MPZL3, MRE11, MRFAP1, MRFAP1L1, MRFAP1L2, MRM1, MRM2, MRM3, MROH8, MRPL10, MRPL11, MRPL13,
MRPL15, MRPL16, MRPL18, MRPL19, MRPL2, MRPL20-AS1, MRPL24, MRPL27, MRPL28, MRPL30, MRPL32, MRPL36, MRPL37, MRPL38, MRPL39, MRPL4, MRPL40, MRPL41, MRPL42, MRPL42P6, MRPL44, MRPL46, MRPL47, MRPL48, MRPL50,
MRPL51, MRPL52, MRPL53, MRPL54, MRPS10, MRPS11, MRPS12, MRPS15, MRPS16, MRPS18A, MRPS18B, MRPS18C, MRPS21, MRPS22, MRPS23, MRPS26, MRPS27, MRPS30, MRPS30-DT, MRPS31, MRPS31P5, MRPS33, MRPS34, MRPS5, MRRF,
MRTFA, MRTO4, MSANTD4, MSH2, MSL1, MSL2, MSL3, MSLNL, MSMO1, MSMP, MSRA, MSRB1, MST1, MST1R, MSTO1, MTA2, MTBP, MTCH1, MTERF1, MTERF3, MTERF4, MTF1, MTFR1, MTFR1L, MTFR2,
MTG1, MTG2, MTHFD2L, MTHFR, MTIF2, MTMR12, MTMR4, MTMR8, MTMR9, MTNAP1, MTOR, MTPN, MTR, MTREX, MTRF1, MTRF1L, MTRR, MTTP, MUC12-AS1, MUC15, MUL1, MVB12A, MVD, MVK, MXD1,
MXD4, MXI1, MYBBP1A, MYBL1, MYCBP2, MYH9, MYH9-DT, MYL11, MYL12-AS1, MYL12A, MYL12B, MYL5, MYL6B, MYLIP, MYNN, MYO15A, MYO18A, MYO19, MYO9A, MYO9B, MYOM3, MYSM1, MZF1, MZT1, N4BP1,
NAA20, NAA25, NAA30, NAA60, NAA80, NAALADL2, NAB1, NABP2, NADK, NADSYN1, NAGK, NAGLU, NAGPA, NAIF1, NAMPT, NAMPT-AS1, NAPA, NAPEPLD, NAPG, NARF, NARF-AS2, NARS1, NASP, NAT1, NAT9,
NATD1, NAV2, NAXD, NBEAL1, NBPF11, NBPF12, NBPF9, NBR1, NBR2, NCAPD2, NCAPD3, NCAPG, NCAPG2, NCAPH2, NCBP1, NCBP2, NCBP2AS2, NCDN, NCK2, NCKAP1L, NCKAP5L, NCLN, NCOA5, NCOR2, NCR1,
NCSTN, NDC1, NDE1, NDFIP2, NDFIP2-AS1, NDOR1, NDRG4, NDST2, NDUFA13, NDUFA2, NDUFA6, NDUFA6-DT, NDUFAB1, NDUFAF1, NDUFAF3, NDUFAF7, NDUFAF8, NDUFB1, NDUFB11, NDUFB2-AS1, NDUFB3, NDUFB5, NDUFB7, NDUFB9, NDUFC2,
NDUFS1, NDUFS2, NDUFS3, NDUFS4, NDUFS5, NDUFS6, NDUFS7, NDUFV2, NDUFV3, NECAB3, NEDD1, NEDD8, NEDD8-MDP1, NEDD9, NEIL1, NEK11, NEK2, NEK2-DT, NEK4, NEK8, NELFA, NELFE, NEMF, NEMP1, NEU1,
NEURL4, NF2, NFAT5, NFATC2IP, NFATC4, NFE2, NFE2L1, NFE2L2, NFE4, NFIC, NFKB1, NFKBIB, NFKBIL1, NFS1, NFX1, NFXL1, NFYA, NFYC, NGDN, NGEF, NGLY1, NGRN, NHLRC3, NHLRC4, NHP2,
NIBAN3, NICN1, NID2, NIF3L1, NIFK, NIFK-AS1, NIP7, NIPSNAP1, NKAIN4, NKAP, NKAPD1, NKAPP1, NKIRAS1, NKRF, NLK, NLRP11, NLRP4, NLRP6, NME1, NME1-NME2, NME2, NME7, NMNAT1, NMNAT3, NMRAL1,
NMRK1, NMT1, NNT, NOA1, NOAZFP, NOB1, NOC2L, NOC3L, NOC4L, NOCT, NOL10, NOL11, NOL12, NOL4L, NOL6, NOL7, NOL8, NOL9, NOLC1, NOP10, NOP14, NOP16, NOP2, NOP53, NOP56,
NOPCHAP1, NORAD, NOSIP, NOSTRIN, NPC1, NPC2, NPL, NPLOC4, NPM1, NPM3, NPRL2, NPTN, NQO1, NQO1-DT, NR0B2, NR1D2, NR1H2, NR1H3, NR2C2, NR2F2, NR2F6, NR3C1, NR6A1, NRAV, NRDC,
NRSN2, NRSN2-AS1, NSA2, NSD2, NSDHL, NSFL1C, NSMAF, NSMCE1, NSMCE1-DT, NSMCE2, NSMF, NSUN2, NSUN3, NSUN4, NSUN5, NSUN5P1, NSUN6, NT5C, NTAN1, NTAQ1, NTHL1, NUBP1, NUBP2, NUBPL, NUCKS1,
NUCLEOLIN, NUDCD1, NUDCD2, NUDCD3, NUDT1, NUDT13, NUDT18, NUDT19, NUDT2, NUDT21, NUDT22, NUDT3, NUDT5, NUDT6, NUDT9, NUF2, NUMA1, NUMBL, NUP107, NUP133, NUP153, NUP155, NUP160, NUP188, NUP210,
NUP214, NUP37, NUP42, NUP43, NUP50, NUP50-DT, NUP54, NUP58, NUP88, NUTF2, NUTM1, NVL, NXT1, NXT2, OAF, OARD1, OAS3, OBI1, OCEL1, OCIAD1, ODAD1, ODAD3, ODAD4, ODF2, ODR4,
OFD1, OGA, OGFOD1, OGFOD2, OGG1, OGT, OIP5-AS1, OLMALINC, OMA1, OPA1, OPA3, OPLAH, OPN4, OPRL1, OR4K17, OR51B5, ORAI3, ORC1, ORC2, ORC3, ORC4, ORMDL1, ORMDL2, ORMDL3, OS9,
OSBPL11, OSBPL7, OSBPL9, OSGEPL1, OSGEPL1-AS1, OST4, OSTC, OTOA, OTUB1, OTUB2, OTUD3, OTUD4, OTUD5, OTUD6B, OTUD6B-AS1, OXA1L, OXA1L-DT, OXLD1, OXNAD1, OXR1, OXSM, P2RX4, P2RX6, P3H1, PA2G4,
PAAF1, PABIR2, PABIR3, PABPC1, PACC1, PACRG, PACSIN2, PADI1, PADI2, PAF1, PAFAH1B2, PAFAH1B3, PAIP2, PAIP2B, PAK1, PAK1IP1, PAK2, PALB2, PANK1, PANK2, PANK3, PANX1, PAPLN, PAQR4, PARD6B,
PARG, PARGP1, PARK7, PARN, PARP11, PARP3, PARP4, PARP6, PARPBP, PAX6, PAX8, PAX8-AS1, PAX9, PAXBP1-AS1, PAXIP1, PAXIP1-DT, PBRM1, PBX2, PC, PCBD1, PCBP1, PCBP1-AS1, PCBP2, PCCA, PCDH9,
PCDHGA2, PCED1A, PCED1B, PCF11, PCGF1, PCLAF, PCM1, PCNT, PCNX3, PCNX4, PCNX4-DT, PCSK6, PCSK6-AS1, PCSK9, PCYOX1L, PCYT1A, PCYT1B, PDCD10, PDCD11, PDCD2, PDCD6, PDCD6IP, PDCD6IPP2, PDCD7, PDE4A,
PDE4DIPP6, PDE6D, PDE6G, PDE8A, PDF, PDGFB, PDIA4, PDIA6, PDIK1L, PDK2, PDLIM5, PDPR, PDPR2P, PDS5A, PDSS2, PDXDC1, PDXDC2P, PDXDC2P-NPIPB14P, PDXK, PELI3, PEMT, PER1, PER2, PER3, PES1,
PET100, PEX1, PEX11B, PEX11G, PEX12, PEX13, PEX16, PEX19, PEX2, PEX26, PEX3, PEX39, PEX5, PEX6, PEX7, PFAS, PFDN4, PFDN5, PFDN6, PFKFB2, PFKM, PFN1, PFN4, PGAM5, PGAP3,
PGAP4, PGBD4, PGC, PGD, PGK1, PGLS-DT, PGM2, PGM3, PGP, PGPEP1, PGRMC1, PGS1, PHAF1, PHAX, PHB2, PHC1, PHC3, PHETA1, PHF11, PHF12, PHF13, PHF14, PHF2, PHF20, PHF23,
PHF5A, PHF8, PHKB, PHKG2, PHLDB1, PHLPP1, PHOSPHO2, PHPT1, PHRF1, PHTF2, PI4K2B, PI4KA, PIBF1, PICALM, PICK1, PIF1, PIGA, PIGB, PIGBOS1, PIGC, PIGF, PIGG, PIGH, PIGK, PIGL,
PIGM, PIGO, PIGO-AS1, PIGQ, PIGT, PIGW, PIH1D1, PIH1D2, PIK3AP1, PIK3C3, PIK3CB, PIK3R2, PIK3R3, PIKFYVE, PIM3, PIMREG, PINK1, PIP4K2B, PIP4P1, PIPOX, PIR, PITHD1, PKD1, PKIA, PKIG,
PKM, PKMYT1, PKN1, PKN2, PKNOX1, PLA2G15, PLA2G3, PLA2G6, PLAA, PLAAT3, PLAC1, PLCG1-AS1, PLCH1, PLCXD1, PLD1, PLD3, PLEC, PLEKHA1, PLEKHA3, PLEKHA8, PLEKHG2, PLEKHJ1, PLEKHM1, PLEKHM1P1, PLK1
